Set: TG(18:3(9Z,12Z,15Z)/14:0/20:4(8Z,11Z,14Z,17Z))
Species: Homo sapiens
Database: Harmonizome dataset HMDB Metabolites of Enzymes
Link: http://www.hmdb.ca/metabolites/HMDB55150
Set type: metabolite
Association: protein-metabolite associations by manual literature curation
Measurement: association by literature curation

Genes (34):
CEL CPT1B CD36 APOB PNLIP PLB1 MOGAT3 DGAT2 LIPC CPT2 PNLIPRP2 LIPG MOGAT1 MOGAT2 PNPLA4 LIPE P4HB CETP CPT1A MTTP MGLL APOA1 LPL LIPF CES1
APOA5 DGAT1 APOE PNPLA3 PNLIPRP1 APOC3 SLC27A1 LIPA APOA4
